cell-cell adhesion
Candida albicans SC5314, Gene Ontology annotations

The attachment of one cell to another cell via adhesion molecules.

Identifier: GO:0098609
Parent terms: is a cell adhesion
Child terms with annotated genes: leukocyte cell-cell adhesion (1); adhesion between unicellular organisms (10)
Aspect: biological process
Evidence codes: IBA biological aspect of ancestor; IDA direct assay; IEP expression pattern; IGI genetic interaction; IMP mutant phenotype; ISS sequence or structural similarity

Genes annotated directly (22):
- AAF1 (C2H2-type transcription factor AAF1): acts upstream of or within, IDA PMID:8366054; IDA PMID:7927663; IGI PMID:9573092
- ALS1 (adhesin factor ALS1): acts upstream of or within, IMP PMID:15256583; IMP PMID:12183577; IMP PMID:11967069; IDA PMID:9529114; 3 more | involved in, IBA
- ALS2 (Als2p): acts upstream of or within, ISS PMID:9765564 | involved in, IBA
- ALS3 (adhesin ALS3): acts upstream of or within, IMP PMID:15256583; IMP PMID:20709785; IDA PMID:15128742; ISS PMID:9765564 | involved in, IBA
- ALS4 (Als4p): acts upstream of or within, ISS PMID:9765564 | involved in, IBA
- ALS5 (Als5p): acts upstream of or within, IGI PMID:9393828; IDA PMID:15128742; IDA PMID:15321986; IDA PMID:10531265; 1 more | involved in, IBA
- ALS6 (Als6p): involved in, IBA
- ALS7 (Als7p): involved in, IBA
- ALS9 (flocculin): involved in, IBA
- CYC1 (cytochrome c isoform 1): acts upstream of or within, IEP PMID:40057112
- EAP1 (adhesin EAP1): acts upstream of or within, IMP PMID:20709785; IDA PMID:17416898
- FMP28: acts upstream of or within, IMP PMID:40586563
- GPM1 (phosphoglycerate mutase): acts upstream of or within, IEP PMID:40057112
- HWP1 (adhesin factor HWP1): acts upstream of or within, IMP PMID:20709785
- MET6 (5-methyltetrahydropteroyltriglutamate-homocysteine S-methyltransferase): acts upstream of or within, IEP PMID:40057112
- MNT1 (alpha-1,2-mannosyltransferase KTR1): acts upstream of or within, IGI with CGD:CAL0000069 PMID:15519997; IMP PMID:15519997
- MNT2 (alpha-1,2-mannosyltransferase KRE2): acts upstream of or within, IGI with CGD:CAL0000071 PMID:15519997; IMP PMID:15519997
- MP65 (putative family 17 glucosidase): acts upstream of or within, ISS PMID:11083795
- NOT5 (CCR4-NOT core subunit): acts upstream of or within, IMP PMID:14500538; IMP PMID:12787355
- SOK1 (Sok1p): acts upstream of or within, IMP PMID:41294332
- STE2 (alpha-factor pheromone receptor): acts upstream of or within, IMP PMID:19170873
- TUP1 (chromatin-silencing transcriptional regulator): acts upstream of or within, IMP PMID:15209998

Further genes annotated to more specific terms (10):
YVC1 ADH1 CHS7 CRK1 SFL2 EFG1 SFL1 SPF1 PRA1 RAP1
